Organism: Escherichia coli K-12
Source: Gene Ontology annotations
Aspect: molecular function
Evidence codes: IDA direct assay

Genes annotated directly (1):
- ldcA (murein tetrapeptide carboxypeptidase): enables, IDA PMID:34933456

GO term: peptidoglycan cross-bridge peptide endopeptidase activity
A peptidoglycan endopeptidase activity that acts on a peptidoglycan cross-bridge.
Identifier: GO:0061787
Parent terms: is a peptidoglycan endopeptidase activity
